# dGTP diphosphatase activity

Organism: Rattus norvegicus
Source: Gene Ontology annotations
Aspect: molecular function
Evidence codes: ISO sequence orthology

Catalysis of the reaction: dGTP + H2O = dGMP + H+ + diphosphate.

Genes annotated directly (1):
- Nudt15 (nudix hydrolase 15): enables, ISO

Identifier: GO:0036217
Synonyms: 2'-deoxyguanosine 5'-triphosphate diphosphohydrolase; dGTP pyrophosphatase activity
Parent terms: is a nucleoside triphosphate diphosphatase activity
